diacylglycerol cholinephosphotransferase activity
Homo sapiens, Gene Ontology annotations

Catalysis of the reaction: CDP-choline + 1,2-diacylglycerol = CMP + a phosphatidylcholine.

Identifier: GO:0004142
Parent terms: is a CDP-alcohol phosphatidyltransferase activity
Aspect: molecular function
Evidence codes: IBA biological aspect of ancestor; IDA direct assay; IEA electronic annotation; NAS non-traceable author statement

Genes annotated directly (3):
- CDS1 (CDP-diacylglycerol synthase 1): enables, NAS PMID:9115637
- CEPT1 (choline/ethanolamine phosphotransferase 1): enables, IDA PMID:10191259; IDA PMID:37137909; IEA; IBA
- CHPT1 (choline phosphotransferase 1): enables, IDA PMID:10893425; IEA; IBA
